GO term: glucose 1-dehydrogenase [NAD(P)+] activity
Species: Bos taurus
Database: Gene Ontology annotations
Description: Catalysis of the reaction: beta-D-glucose + NAD(P)+ = D-glucono-1,5-lactone + NAD(P)H.
Identifier: GO:0047936
Parent terms: is a glucose dehydrogenase activity; is a oxidoreductase activity, acting on the CH-OH group of donors, NAD or NADP as acceptor
Child terms with annotated genes: glucose 1-dehydrogenase (NADP+) activity (1)
Aspect: molecular function
Evidence codes: IEA electronic annotation; ISS sequence or structural similarity

Genes annotated directly (2):
- DHDH (dihydrodiol dehydrogenase): enables, ISS
- SPSB1 (splA/ryanodine receptor domain and SOCS box containing 1): enables, IEA
